# negative regulation of hepatocyte growth factor receptor signaling pathway

Organism: Canis lupus familiaris
Source: Gene Ontology annotations
Aspect: biological process
Evidence codes: IEA electronic annotation

Any process that stops, prevents or reduces the frequency, rate or extent of hepatocyte growth factor receptor signaling pathway.

Genes annotated directly (1):
- ADAMTS12 (ADAM metallopeptidase with thrombospondin type 1 motif 12): involved in, IEA

Identifier: GO:1902203
Synonyms: down regulation of hepatocyte growth factor receptor signaling pathway; down regulation of HGF receptor signaling pathway; down regulation of HGF receptor signalling pathway; down-regulation of hepatocyte growth factor receptor signaling pathway; down-regulation of HGF receptor signaling pathway; down-regulation of HGF receptor signalling pathway
Parent terms: is a negative regulation of signal transduction; is a regulation of hepatocyte growth factor receptor signaling pathway
Regulates: negatively regulates hepatocyte growth factor receptor signaling pathway
